GO term: extracellular matrix of synaptic cleft
Species: Rattus norvegicus
Database: Gene Ontology annotations
Description: The portion of the extracellular matrix that lies within the synaptic cleft.
Identifier: GO:0098965
Synonyms: ECM of synaptic cleft; synaptic cleft ECM
Parent terms: is a specialized extracellular matrix; part of synapse-associated extracellular matrix
Aspect: cellular component
Evidence codes: IDA direct assay; IEA electronic annotation; ISO sequence orthology

Genes annotated directly (4):
- Sparcl1 (SPARC like 1): is active in, IDA (part of glutamatergic synapse; part of cerebral cortex) PMID:17151913
- Lama5 (laminin subunit alpha 5): is active in, IEA; ISO
- Tnc (tenascin C): is active in, IDA (part of glutamatergic synapse) PMID:21734302
- Mmp9 (matrix metallopeptidase 9): is active in, IDA (part of glutamatergic synapse; part of hippocampal formation) PMID:18332222
